TG(18:3(6Z,9Z,12Z)/20:3n6/18:3(6Z,9Z,12Z))
Homo sapiens, Harmonizome dataset HMDB Metabolites of Enzymes

Link: http://www.hmdb.ca/metabolites/HMDB53097
Set type: metabolite
Association: protein-metabolite associations by manual literature curation
Measurement: association by literature curation

Genes (34):
CPT1B, LIPE, SLC27A1, APOA1, APOC3, P4HB, PNLIPRP2, CD36, MOGAT3, APOE, CES1, CPT2, LIPC, PLB1, CPT1A, PNPLA4, PNLIPRP1, CEL, MOGAT2, DGAT2, CETP, LIPF, LPL, PNLIP, APOB,
DGAT1, MTTP, MGLL, LIPA, APOA5, LIPG, APOA4, PNPLA3, MOGAT1
